Compound: trichostatin A
Species: Homo sapiens
Database: DSigDB
Evidence: ChEMBL activity

Targets (10):
- ALDH1A1 (aldehyde dehydrogenase 1 family member A1): Potency 28183.8 nM
- CFTR (CF transmembrane conductance regulator)
- EHMT2 (euchromatic histone lysine methyltransferase 2): Potency 15848.9 nM
- GBA1 (glucosylceramidase beta 1): Potency 17782.8 nM
- HDAC1 (histone deacetylase 1)
- HDAC2 (histone deacetylase 2)
- HDAC6 (histone deacetylase 6)
- HDAC7 (histone deacetylase 7)
- SIRT2 (sirtuin 2)
- SMN1; SMN2: Potency 1412.5 nM; Potency 1122.0 nM
